# congenital hypothyroidism

Organism: Rattus norvegicus
Source: Alliance of Genome Resources disease annotations
Evidence codes: IDA direct assay; IEA electronic annotation; IEP expression pattern; IMP mutant phenotype

A hypothyroidism that is present at birth.

Associated genes (26):
- Arpc5 (actin related protein 2/3 complex, subunit 5): marker, IEP PMID:23459330
- Atp5pd (ATP synthase peripheral stalk subunit d): marker, IEP PMID:21575372
- Bglap (bone gamma-carboxyglutamate protein): implicated, IDA PMID:7920889
- Duox1 (dual oxidase 1): implicated via orthology, IEA based on duox (Dre)
- Duox2 (dual oxidase 2): implicated via orthology, IEA based on DUOX2 (Hsa), Duox2 (Mmu), duox (Dre)
- Egr1 (early growth response 1): marker, IEP PMID:23079472
- Fos (Fos proto-oncogene, AP-1 transcription factor subunit): marker, IEP PMID:29330744
- Foxe1 (forkhead box E1): implicated via orthology, IEA based on Foxe1 (Mmu)
- G6pd (glucose-6-phosphate dehydrogenase): marker, IEP PMID:23693027
- Gh1 (growth hormone 1): marker, IEP PMID:21162131
- Ghr (growth hormone receptor): marker, IEP PMID:21162131
- Igf1 (insulin-like growth factor 1): marker, IEP PMID:1718729
- Inhbb (inhibin subunit beta B): marker, IEP PMID:7819453
- Nefh (neurofilament heavy chain): implicated, IDA PMID:18845185
- Nefl (neurofilament light chain): implicated, IDA PMID:18845185
- Nefm (neurofilament medium chain): implicated, IDA PMID:18845185
- Ngfr (nerve growth factor receptor): marker, IEP PMID:23312094
- Pax8 (paired box 8): implicated via orthology, IEA based on PAX8 (Hsa), Pax8 (Mmu)
- Ppargc1a (PPARG coactivator 1 alpha): marker, IEP PMID:20515651
- Runx2 (RUNX family transcription factor 2): implicated via orthology, IEA based on Runx2 (Mmu)
- Slc26a7 (solute carrier family 26 member 7): implicated via orthology, IEA based on Slc26a7 (Mmu)
- Slc5a5 (solute carrier family 5 member 5): implicated via orthology, IEA based on SLC5A5 (Hsa)
- Tg (thyroglobulin): implicated via orthology, IEA based on Tg (Mmu)
- Tpo (thyroid peroxidase): implicated via orthology, IEA based on TPO (Hsa), Tpo (Mmu), tpo (Dre)
- Trhr (thyrotropin releasing hormone receptor): implicated via orthology, IEA based on Trhr (Mmu)
- Tshr (thyroid stimulating hormone receptor): implicated, IMP PMID:29507327; IMP (Tshr<em1Mlit>) PMID:29507327 | implicated via orthology, IEA based on Tshr (Mmu)

Further genes annotated to more specific terms (12):
- Thra (thyroid hormone receptor alpha)
- Tbl1x (transducin (beta)-like 1 X-linked)
- Slc26a4 (solute carrier family 26 member 4)
- Ezh2 (enhancer of zeste 2 polycomb repressive complex 2 subunit)
- Nkx2-5 (NK2 homeobox 5)
- Iyd (iodotyrosine deiodinase)
- Tshb (thyroid stimulating hormone subunit beta)
- Irs4 (insulin receptor substrate 4)
- Foxi1 (forkhead box I1)
- Kat6b (lysine acetyltransferase 6B)
- Duoxa2 (dual oxidase maturation factor 2)
- Glis3 (GLIS family zinc finger 3)

Identifier: DOID:0050328
Synonyms: congenital myxedema; Cretinism; Endemic Cretinism; Fetal Iodine Deficiency Disorder
Parent terms: is a physical disorder; is a hypothyroidism; is a Dwarfism; is a Endocrine Bone Diseases
Child terms with annotated genes: Ohdo syndrome, SBBYS variant (1); neonatal diabetes mellitus with congenital hypothyroidism (1); familial thyroid dyshormonogenesis (8); Weaver syndrome (1); Congenital Nongoitrous Hypothyroidism (8)
